Disease: uremia
Species: Homo sapiens
Database: Rat Genome Database disease ontology annotations
Description: A clinical syndrome associated with the retention of renal waste products or uremic toxins in the blood. It is usually the result of RENAL INSUFFICIENCY. Most uremic toxins are end products of protein or nitrogen CATABOLISM, such as UREA or CREATININE. Severe uremia can lead to multiple organ dysfunctions with a constellation of symptoms.
Identifier: DOID:4676
Synonyms: uremia of renal origin; uremias
Parent terms: is a kidney failure
Child terms with annotated genes: hemolytic-uremic syndrome (47); Azotemia (6)
Evidence codes: EXP inferred from experiment; IDA direct assay; IEP expression pattern; ISO sequence orthology

Genes annotated directly (31):
- PTH (parathyroid hormone): EXP from CTD PMID:2051637; ISO PMID:22902873
- AGL (amylo-alpha-1,6-glucosidase and 4-alpha-glucanotransferase): ISO PMID:807434
- TGFBR1 (transforming growth factor beta receptor 1): EXP from CTD PMID:19092814
- VDR (vitamin D receptor): EXP from CTD PMID:19092814
- BMP2 (bone morphogenetic protein 2): EXP from CTD PMID:19092814
- FLT1 (fms related receptor tyrosine kinase 1): EXP from CTD PMID:19092814
- ALPL (alkaline phosphatase, biomineralization associated): ISO PMID:18288101
- TNFRSF11B (TNF receptor superfamily member 11b): EXP from CTD PMID:19092814
- HNRNPD (heterogeneous nuclear ribonucleoprotein D): treatment, ISO PMID:16291838
- FGF23 (fibroblast growth factor 23): ISO PMID:19339809
- MSTN (myostatin): ISO PMID:16871256
- SPP1 (secreted phosphoprotein 1): EXP from CTD PMID:19092814
- RETN (resistin): IEP PMID:23058473
- AGER (advanced glycosylation end-product specific receptor): ISO PMID:16757496
- EDN1 (endothelin 1): ISO PMID:11518857
- NOS2 (nitric oxide synthase 2): ISO PMID:21957179
- ANGPT2 (angiopoietin 2): ISO PMID:18751736
- ANKS6 (ankyrin repeat and sterile alpha motif domain containing 6): ISO PMID:7933831
- NOS3 (nitric oxide synthase 3): EXP from CTD PMID:19092814
- ICAM1 (intercellular adhesion molecule 1): EXP from CTD PMID:17347482
- SPARC (secreted protein acidic and cysteine rich): EXP from CTD PMID:19092814
- TH (tyrosine hydroxylase): ISO PMID:2875142
- VCAM1 (vascular cell adhesion molecule 1): EXP from CTD PMID:17347482
- COMT (catechol-O-methyltransferase): IDA PMID:7437264
- PTK2 (protein tyrosine kinase 2): ISO PMID:17514628
- TGFB1 (transforming growth factor beta 1): EXP from CTD PMID:19092814
- MGP (matrix Gla protein): EXP from CTD PMID:19092814
- EPO (erythropoietin): EXP from CTD PMID:12675867
- KDR (kinase insert domain receptor): EXP from CTD PMID:19092814
- RUNX2 (RUNX family transcription factor 2): EXP from CTD PMID:19092814
- SGK1 (serum/glucocorticoid regulated kinase 1): EXP from CTD PMID:18768591

Further genes annotated to more specific terms (52):
- ADAMTS13 (ADAM metallopeptidase with thrombospondin type 1 motif 13)
- ALB (albumin)
- BAAT (bile acid-CoA:amino acid N-acyltransferase)
- C1GALT1C1 (C1GALT1 specific chaperone 1)
- C2 (complement C2)
- C3 (complement C3)
- C3AR1 (complement C3a receptor 1)
- CCL2 (C-C motif chemokine ligand 2)
- CCL3 (C-C motif chemokine ligand 3)
- CD36 (CD36 molecule (CD36 blood group))
- CD46 (CD46 molecule)
- CFB (complement factor B)
- CFH (complement factor H)
- CFHR1 (complement factor H related 1)
- CFHR2 (complement factor H related 2)
- CFHR3 (complement factor H related 3)
- CFHR5 (complement factor H related 5)
- CFI (complement factor I)
- COL4A4 (collagen type IV alpha 4 chain)
- COL4A5 (collagen type IV alpha 5 chain)
- CUBN (cubilin)
- DGKE (diacylglycerol kinase epsilon)
- F2 (coagulation factor II, thrombin)
- FOS (Fos proto-oncogene, AP-1 transcription factor subunit)
- GATA3 (GATA binding protein 3)
- GH1 (growth hormone 1)
- GP1BA (glycoprotein Ib platelet subunit alpha)
- HP (haptoglobin)
- IL1A (interleukin 1 alpha)
- IL1B (interleukin 1 beta)
- IL1RN (interleukin 1 receptor antagonist)
- IL33R (interleukin 33 receptor)
- IL6 (interleukin 6)
- LAMB2 (laminin subunit beta 2)
- LPIN2 (lipin 2)
- MBL2 (mannose binding lectin 2)
- MYH9 (myosin heavy chain 9)
- NPHP4 (nephrocystin 4)
- NQO1 (NAD(P)H quinone dehydrogenase 1)
- OCRL (OCRL inositol polyphosphate-5-phosphatase)
- PLA2G7 (phospholipase A2 group VII)
- PLA2R1 (phospholipase A2 receptor 1)
- PLAT (plasminogen activator, tissue type)
- PRF1 (perforin 1)
- REN (renin)
- SLC35A2 (solute carrier family 35 member A2)
- SMARCAL1 (SNF2 related chromatin remodeling annealing helicase 1)
- THBD (thrombomodulin)
- TMEM67 (transmembrane protein 67)
- TNF (tumor necrosis factor)
- TSEN2 (tRNA splicing endonuclease subunit 2)
- UMOD (uromodulin)
